Organism: Rattus norvegicus
Source: Rat Genome Database, Mammalian Phenotype annotations

Genes whose perturbation gives this phenotype (3):
- Kcnk3 (potassium two pore domain channel subfamily K member 3): PMID:31347976
- Ddah1 (dimethylarginine dimethylaminohydrolase 1): PMID:31402164
- Ahr (aryl hydrocarbon receptor): PMID:33836606

Phenotype: increased right ventricle systolic pressure
increase in the pressure in the right ventricle as the heart contracts and pumps blood into the arteries
Identifier: MP:0010758
Synonyms: increased right ventricular systolic pressure
Parent terms: is a abnormal heart right ventricle pressure
